Gene set: SW1573
Species: Homo sapiens
Database: Harmonizome dataset COSMIC Cell Line Gene CNV Profiles
Set type: cell line
Association: gene-cell line associations by copy number variation of gene across cell lines
Measurement: copy number variation by microarray

High copy number (1):
LILRA6

Low copy number (19):
NIPSNAP1, NF2, DGCR5, DGCR2, DGCR6, PRODH, CSMD3, DCC, LINC01630, ME2, MEX3C, ELAC1, ZNF705A, SPATA31A6, FAM66A, SMAD4, MACROD2, LOC649352, CNTNAP3B
